Organism: Sus scrofa
Source: Gene Ontology annotations
Aspect: molecular function
Evidence codes: IBA biological aspect of ancestor; IEA electronic annotation; ISS sequence or structural similarity

Genes annotated directly (4):
- AXIN1 (axin 1): enables, IBA; IEA
- AR (androgen receptor): enables, ISS
- CTNNA3 (catenin alpha 3): enables, IBA; IEA
- CDH2 (cadherin 2): enables, IBA; IEA

Genes annotated directly: enables, IEA (48):
- PSEN1 (presenilin 1)
- PTPRU (protein tyrosine phosphatase receptor type U)
- SMAD7 (SMAD family member 7)
- SUFU (SUFU negative regulator of hedgehog signaling)
- CTNND2 (catenin delta 2)
- SOX9 (SRY-box transcription factor 9)
- PTPRT (protein tyrosine phosphatase receptor type T)
- KANK1 (KN motif and ankyrin repeat domains 1)
- RNF220 (ring finger protein 220)
- AMER1 (APC membrane recruitment protein 1)
- CXADR (CXADR Ig-like cell adhesion molecule)
- SKP1 (S-phase kinase associated protein 1)
- NUMB (NUMB endocytic adaptor protein)
- MED12 (mediator complex subunit 12)
- FOXO1 (forkhead box O1)
- TBL1XR1 (TBL1X/Y related 1)
- DLG5 (discs large MAGUK scaffold protein 5)
- FOXO3 (forkhead box O3)
- CALCOCO1 (calcium binding and coiled-coil domain 1)
- MED12L (mediator complex subunit 12L)
- EP300 (E1A binding protein p300)
- BTRC (beta-transducin repeat containing E3 ubiquitin protein ligase)
- PTPRJ (protein tyrosine phosphatase receptor type J)
- FOXO4 (forkhead box O4)
- TREM2 (triggering receptor expressed on myeloid cells 2)
- PIN1 (peptidylprolyl cis/trans isomerase, NIMA-interacting 1)
- DACT1 (dishevelled binding antagonist of beta catenin 1)
- CDHR5 (cadherin related family member 5)
- LEF1 (lymphoid enhancer binding factor 1)
- GLI3 (GLI family zinc finger 3)
- GJA1 (gap junction protein alpha 1)
- SETD1A (SET domain containing 1A, histone lysine methyltransferase)
- HDAC6 (histone deacetylase 6)
- KDM6B (lysine demethylase 6B)
- TCF7L2 (transcription factor 7 like 2)
- SOX30 (SRY-box transcription factor 30)
- ESR1 (estrogen receptor 1)
- CHD8 (chromodomain helicase DNA binding protein 8)
- LZIC (leucine zipper and CTNNBIP1 domain containing)
- ASH2L (ASH2 like, histone lysine methyltransferase complex subunit)
- DVL1 (dishevelled segment polarity protein 1)
- CDH1 (cadherin 1)
- TRPC4 (transient receptor potential cation channel subfamily C member 4)
- SOX17 (SRY-box transcription factor 17)
- DVL3 (dishevelled segment polarity protein 3)
- ADNP (activity dependent neuroprotector homeobox)
- SPECC1L (sperm antigen with calponin homology and coiled-coil domains 1 like)
- NHERF2 (NHERF family PDZ scaffold protein 2)

Genes annotated directly: enables, IBA (22):
CDH13, AXIN2, CDH12, CTNNA1, CDH10, CDH15, CDH7, CDH17, CDH3, CDH5, CDH18, CDH11, A0A5G2QNQ2, CDH24, CDH6, CDH19, VCL, CDH4, CDH9, CDH22, CDH20, DCHS1

Genes annotated directly: enables, IEA; IBA (5):
BCL9L APC2 BCL9 CTNNBIP1 APC

GO term: beta-catenin binding
Binding to a catenin beta subunit.
Identifier: GO:0008013
Parent terms: is a protein binding
